Organism: Caenorhabditis elegans
Source: WormEnrichr library GO Biological Process GeneRIF Predicted zscore
Set type: genes predicted for the term from their co-expression with genes already linked to it

Genes (200):
aat-3 afd-1 ajm-1 ama-1 apa-2 attf-3 atx-2 B0198.3 B0353.1 bltp-2 bltp-3B bris-1 C06B8.7 C09F9.2 C24A8.6 C36B1.9 cam-1 cbp-1 cdh-1 cdh-3 cdk-12 cfi-1 chd-3 chd-7 cip-2A
cls-3 cnt-2 coh-1 col-99 crb-1 cst-2 daf-1 daf-2 daf-3 dep-1 dhhc-8 din-1 dip-2 dlg-1 dnbp-1 dpy-21 dys-1 eat-20 ebax-1 ebp-1 egl-10 egl-27 elks-1 enpl-1 etr-1
F28C1.3 F39C12.1 F46H5.4 fln-2 fmil-1 fnip-2 frm-5.1 frm-7 fzr-1 gap-2 gck-4 gei-8 gex-2 gogo-1 gpb-1 hda-4 hecd-1 hgap-2 hlb-1 hpo-11 htt-1 igcm-1 jac-1 K09F5.6 K10C3.4
lam-2 larp-1 ldb-1 let-526 let-711 let-765 lgl-1 lin-14 lin-17 lin-36 lin-59 lrk-1 lron-11 lrp-2 lst-6 M03C11.3 mab-20 madd-2 magi-1 magu-1 mep-1 mig-38 mrck-1 mtm-10 mtm-5
myrf-2 nhl-2 nhr-119 nlr-1 olrn-1 par-1 phkb-1 piki-1 pis-1 plx-1 plx-2 ppm-1.D pqn-15 pqn-20 pqn-41 pqn-65 pqn-87 pry-1 ptp-3 ptrn-1 R03H10.2 R04E5.8 rbc-1 rbc-2 reps-1
rga-9 rig-1 rig-4 rpm-1 sam-10 sax-7 scd-1 sdc-3 sea-2 sec-16A.2 sel-2 set-16 set-26 shn-1 skn-1 slo-1 sma-1 sma-9 snf-6 snrp-200 sor-1 spc-1 sptf-3 sqd-1 src-1
ssl-1 sup-26 sup-37 sur-2 syd-2 syg-1 syg-2 tbc-13 ten-1 tftc-1 tln-1 tmem-131 toe-4 tol-1 trpp-9 tsct-2 tsg-101 ttc-17 tub-2 unc-26 unc-33 unc-34 unc-40 unc-44 unc-51
unc-53 unc-70 unc-73 vab-1 vab-15 vps-11 vps-15 vps-50 W03G11.4 wdfy-3 wnk-1 xrn-1 Y39G10AR.11 Y50D7A.8 Y71G12B.13 Y71H2B.8 Y75B8A.13 Y75B8A.19 Y75B8A.6 Y79H2A.3 zag-1 zfh-2 zfp-1 zoo-1 ztf-6

Set: protein maturation (GO:0051604)
